Organism: Homo sapiens
Source: DisGeNET, all sources
Class: Disease or Syndrome

Score 0.3 or more (5):
IFNG, TICAM1, ICAM1, SARM1, PDE12

Score 0.1 to 0.3 (10):
- NGF (nerve growth factor)
- IRF1 (interferon regulatory factor 1)
- TAC1 (tachykinin precursor 1)
- NGFR (nerve growth factor receptor)
- TACR1 (tachykinin receptor 1)
- CXCL8 (C-X-C motif chemokine ligand 8)
- IL13 (interleukin 13)
- CCL5 (C-C motif chemokine ligand 5)
- TLR4 (toll like receptor 4)
- TNF (tumor necrosis factor)

Score below 0.1, mostly text-mined (229):
IL6, IL17A, IL4, IL10, PLAAT4, CX3CR1, IFNA1, IFNA13, MYD88, TLR3, IL33, SFTPA2, IL1B, IL5, SFTPA1, NR3C1, IRF3, MIP, NUCLEOLIN, SFTPD, STAT1, STAT6, BRD4, RIGI, TLR7,
ROBO3, TSLP, TRIM69, C5AR1, CASP1, CDK9, CFTR, CLCA1, CCR1, ACE, GABPA, HMGB1, IFNB1, IGHG3, IL4R, CXCL10, JUN, NFE2L2, NOS2, PPARG, MAPK8, CCL2, CCL3, SOD1, SPP1,
TIMP1, TNFSF4, VDR, VEGFA, IL18R1, EBI3, TNFSF13B, ISYNA1, TLR9, DLL4, ACTB, ADRB2, JAG1, AHR, ALOX15, ANXA2, FAS, ARG1, STS, ATP1A1, AZU1, B2M, BCL2, BGN, BPI,
C1QBP, C5, CAMP, CD8A, CD14, CD19, CD80, CD40, CHI3L1, CCR4, CCR5, CNR1, CNR2, KLF6, CCN2, EGFR, EPHA3, EPHB2, FCGR3A, FCGR3B, MTOR, GEM, GPI, CXCR3, FFAR2,
HLA-C, HLA-DPB1, IFIT2, IFNAR2, IGFALS, IGHG2, IL2, IL3, IL9, CXCR2, IL18, IDO1, ING2, ITGAX, KIR3DL1, KRT17, LIF, LSAMP, MICB, MMP3, MMP9, MMP10, MMP19, MPO, MT-CO2,
NR4A2, MUC1, MUC5AC, NCAM1, NFKBIA, GNE, NOTCH1, NTSR1, OPRD1, SERPINE1, PDCD1, PDE4A, PECAM1, PML, PRF1, PRKCA, PRKCB, MAPK1, EIF2AK2, PTGDS, PTGIS, PTGS2, PTPN1, PTPN11, PTPRC,
RAF1, RNASE2, RNASE3, RNF4, RPL18, S100A9, CCL11, CCL19, CCL20, CCL21, SELE, SFTPB, SFTPC, SLC2A1, SMPD1, SIGLEC1, STAT3, SYP, TAP1, TGFB1, THBS1, TLR2, TP53, TRC-GCA24-1, TNFRSF4,
SCGB1A1, IKBKG, IFITM1, MARCO, TNFRSF10A, CFLAR, MAPKAPK2, ISG15, KEAP1, G3BP1, OLFM4, CXCL13, IVNS1ABP, LILRB1, KLRK1, TRAM1, LAMP3, HPGDS, PYCARD, CD274, FOXP3, TMED7, TLR8, IL23A, PGPEP1,
MEG3, MAVS, NOD2, IFIH1, SMYD3, CYBC1, NLRC5, TRIM63, PRRT2, TRIM9, NLRP3, BATF2, SCGB3A2, RN7SK, RBFOX3, LINC00526, DCP1B, TICAM2, ARLN, MIR140, LINC00891, CRNDE, MIR744, TMED7-TICAM2, LINC01503,
OCLN, MICA, KLRC4-KLRK1, MTCO2P12

Disease: Respiratory Syncytial Virus Infections
UMLS: C0035235
